GO term: cargo receptor activity
Species: Gallus gallus
Database: Gene Ontology annotations
Description: Binding specifically to a substance (cargo) to deliver it to a transport vesicle. Cargo receptors span membranes (for instance the plasma membrane or the endoplasmic reticulum membrane), binding simultaneously to cargo molecules and coat adaptors, to efficiently recruit the cargo molecules to nascent vesicles.
Identifier: GO:0038024
Parent terms: is a molecular_function
Child terms with annotated genes: transferrin receptor activity (1); scavenger receptor activity (32); alpha-2 macroglobulin receptor activity (1); apolipoprotein receptor activity (2); lipoprotein particle receptor activity (9); folic acid receptor activity (2); ferritin receptor activity (1); COPII receptor activity (1)
Aspect: molecular function
Evidence codes: IBA biological aspect of ancestor; IEA electronic annotation; ISS sequence or structural similarity

Genes annotated directly (1):
- SURF4 (surfeit 4): enables, IEA; ISS

Genes annotated directly: enables, IBA (4):
C6orf106, CNIH1, CNIH2, NBR1

Genes annotated directly: enables, IBA; IEA (4):
DAB2, STBD1, AMN, CUBN

Genes annotated directly: enables, IEA (12):
- CD36 (CD36 molecule)
- HMMR (hyaluronan mediated motility receptor)
- IGF2R (insulin like growth factor 2 receptor)
- LRP1 (LDL receptor related protein 1)
- LYVE1 (lymphatic vessel endothelial hyaluronan receptor 1)
- M6PR (mannose-6-phosphate receptor, cation dependent)
- SCARB2 (scavenger receptor class B member 2)
- SDC1 (syndecan 1)
- SORL1 (sortilin related receptor 1)
- SORT1 (sortilin 1)
- STAB2 (stabilin 2)
- TM9SF4 (transmembrane 9 superfamily member 4)

Further genes annotated to more specific terms (39):
- A0A8V0XCP8
- VLDLR (very low density lipoprotein receptor)
- ENDOU (endonuclease, poly(U) specific)
- FOLR3 (folate receptor gamma)
- MEGF10 (multiple EGF like domains 10)
- LRP6 (LDL receptor related protein 6)
- ACKR3 (atypical chemokine receptor 3)
- CD163L (CD163 molecule like 1)
- A0A8V0XCF9
- ABCA7 (ATP binding cassette subfamily A member 7)
- ACKR4 (atypical chemokine receptor 4)
- A0A8V0ZZW0
- A0A8V1A5B4
- FOLR1 (folate receptor 1)
- MEGF11 (multiple EGF like domains 11)
- ILDR1 (immunoglobulin like domain containing receptor 1)
- SCARI94 (scavenger receptor class I member 94)
- STAB1 (stabilin 1)
- ENPP2 (ectonucleotide pyrophosphatase/phosphodiesterase 2)
- SCARB1 (scavenger receptor class B member 1)
- SCARF2 (scavenger receptor class F member 2)
- A0A8V1AKJ4
- PRSS12 (serine protease 12)
- LOC121113258
- A0A8V0XCV0
- LRP8 (LDL receptor related protein 8)
- SCARA5 (scavenger receptor class A member 5)
- LOC107053766 (deleted in malignant brain tumors 1 protein-like)
- LOC424998 (multiple EGF-like-domains 6-like)
- TFRC (transferrin receptor)
- A0A8V0X8M6
- SCARF1 (scavenger receptor class F member 1)
- VTN (vitronectin)
- MEGF6 (multiple EGF like domains 6)
- A0A8V0ZNN7
- ABCA1 (ATP binding cassette subfamily A member 1)
- A0A8V0X3M9
- LRP1B (LDL receptor related protein 1B)
- CCR9 (C-C motif chemokine receptor 9)
